19383967-Table1
Homo sapiens, Harmonizome dataset GeneSigDB Published Gene Signatures

Study: PMID:19383967
Link: http://genesigdb.org/genesigdb/signaturedetail.jsp?signatureId=19383967-Table1
Set type: PubMedID
Association: gene-PubMedID associations by PubMedID of publication reporting gene signature
Measurement: association by data aggregation

Genes (77):
FCGR2B IL10RA CXCL13 BAX EDN1 TIMP3 EFNA1 SEMA6D TBX21 FAS IL12B TNFRSF18 ANGPT1 CCR7 IL12A CD163 MRC1 ITGA2 NOS2 SKI GUSB CTLA4 SELL SLAMF1 SERPINB2
PTGS2 NRP1 IL1B PLXNA1 VEGFA CSF1 IL13 TIMP2 CXCL11 IL4 NEO1 CCL5 ARG1 SOCS1 CTSS HPSE CXCL12 CDH5 FCGR2A STAT1 SMAD3 PLXND1 PLXNA3 TGFB1 PLXNA4
IGF1 SEMA3C STAT4 KIT SMAD7 PGK1 IL1A THBS3 TNF STAB1 ITGB1 CD80 EFNB1 CCR2 TLR4 IL18 PLXNB2 IL4R SDC2 PTPRC EFNB2 BCL2L1 ACTB LYVE1 CXCL10
NFKB2 ECE1
